microRNA set: pilomotor reflex (GO:0097195)
Species: Homo sapiens
Database: miEAA, GO Annotations indirect mature

microRNAs (1):
hsa-miR-197-3p
